# regulation of skeletal muscle contraction by action potential

Organism: Rattus norvegicus
Source: Gene Ontology annotations
Aspect: biological process
Evidence codes: ISO sequence orthology; ISS sequence or structural similarity

Any action potential process that regulates skeletal muscle contraction.

Genes annotated directly (1):
- Scn4a (sodium voltage-gated channel alpha subunit 4): involved in, ISS; ISO

Identifier: GO:0100001
Parent terms: is a action potential; is a regulation of skeletal muscle contraction
